Idiopathic Hypertrophic Subaortic Stenosis
Homo sapiens, Harmonizome dataset DisGeNET Gene-Disease Associations

Link: https://www.disgenet.org/browser/0/1/0/C0700053
Set type: disease
Association: gene-disease associations curated from genetic association studies
Measurement: genetic association by data aggregation from genome-wide association and other genetic association studies

Genes (7):
MYH6, MYBPC3, MYL2, MYH7, TPM1, TNNT2, TNNI3
